Disease: Liddle Syndrome 2
Species: Homo sapiens
Database: Rat Genome Database disease ontology annotations
Identifier: DOID:9007420
Synonyms: LIDLS2
Parent terms: is a Liddle syndrome
Evidence codes: IAGP association of genotype and phenotype

Genes annotated directly (1):
- SCNN1G (sodium channel epithelial 1 subunit gamma): IAGP from ClinVar; IAGP from OMIM; IAGP from ClinVar PMID:10391210; 6 more
